Organism: Rattus norvegicus
Source: Rat Genome Database, Mammalian Phenotype annotations

Genes whose perturbation gives this phenotype (2):
- F8 (coagulation factor VIII): PMID:24931420
- Gla (galactosidase, alpha): PMID:34320241

Phenotype: thrombocytosis
greater than the normal numbers of the non-nucleated cells found in the blood and involved in blood coagulation
Identifier: MP:0005505
Synonyms: increased platelet cell number; increased platelet count
Parent terms: is a abnormal platelet cell number; is a increased myeloid cell number
